Gene set: b-lymphoblastoid cell line
Species: Homo sapiens
Database: Harmonizome dataset TISSUES Text-mining Tissue Protein Expression Evidence Scores
Set type: tissue
Association: protein-tissue associations from automated text-mining of biomedical literature
Measurement: association by text-mining

Genes (383):
INSR, HLA-A, INS, CNTN5, HLA-B, CES1, GHR, IL2, HLA-DQA1, HLA-DMA, HLA-DRB1, CD4, IL6, HLA-E, SDC1, HLA-C, C1orf35, HLA-F, HCG4P11, IGF1, CD80, IDE, CIITA, CD58, IFNA1,
NR3C1, RPL9, CES2, TACR1, CFAP70, PDLIM7, LONP1, B2M, CD19, CD79A, UBA6, ICAM1, FAS, CPLX2, MRPL3, TAC1, HLA-DRB5, CYP1A2, CYP2A6, CYP1A1, NCCRP1, CD40, C1R, PTAFR, ITGAL,
LPO, ATL2, GPR135, FBXL2, UHMK1, TFRC, CYP2D6, PIGA, HLA-DQA2, MRAP, ITGA4, RNGTT, USHBP1, HLA-DRB4, HLA-DPA1, TP53, HLA-DQB3, LTA, PPCDC, PRL, HLA-DQB1, JAK2, ANXA5, CYP2D7, IL6R,
IPO4, MAPRE2, DAZAP2, IL12B, NPB, CYP2C9, UBD, CFH, CD59, IPO8, BST2, TMEM175, SRXN1, PRF1, FCER2, KPNB1, MCC, SNRPA, PAX5, IL5, IGF2, NT5E, IL2RA, NCAM1, MAP3K4,
FN1, IGH, TMEM245, CD86, CD99, CD38, RPL10, CES5A, CHL1, CDK4, AADAC, ADA, IPO5, NFX1, C8B, CYP2E1, CES3, CTLA4, CD40LG, ZNF521, TRAC, DR1, FASLG, HPRT1, TNF,
CD3D, CYP2C8, SERPINB6, PARP9, CD44, IFNA2, SH2D1A, DYNLT1, CCDC92, PPIG, ST6GAL1, SPIB, RPS8, CKAP2, HSP90AA1, HLA-DPB1, XG, UPP1, BCR, GRHL1, WRN, RHCE, IL1B, DDX3Y, HIRA,
GH2, SLAMF1, AHCYL2, CD5, CDKN2A, PRG2, GPC1, EPHX1, PLCG1, TCF12, DCK, FRAT1, SIGLEC10, MICB, SCYL1, IGHV4-39, SLC29A3, POMT2, FDFT1, POU2F2, CD2, TACR2, THRA, CYP2B6, RANGAP1,
RHD, TIGAR, CALR, NGFR, PDE4C, ST6GAL2, TAPBP, HLA-G, CD24, RRAD, AHCYL1, MDM2, CD81, CD48, VCAM1, DMBT1, PDCL2, PCSK7, EGR2, IL4, PDE4D, MICA, SPART, IGF1R, IGHV3-9,
TF, HSP90B1, ASMT, RFXANK, SLC38A4, CR2, AHR, TXNIP, GABRB3, ITGB7, CSF2RA, PTPN11, AHCY, PPFIA1, CSF2, IGHV4-34, ENGASE, KIR3DL1, CYP20A1, FGR, BTK, BATF, GH1, PDE1B, PLK3,
SRC, CCND1, MAP3K1, IFNGR1, GZMH, RO60, SGO2, STAG3, GADD45A, STAT1, NLE1, SYCP1, SGO1, BCL6B, SYCP3, SDF4, MARCKSL1, TLR1, PARP1, TLR5, PRB3, PDCL, STAT3, NR1I3, LSP1,
NUMA1, TOP1, GADD45B, HSD3B2, MTO1, SDC4, OR10K2, H2AX, TRAF4, JAG1, PMEL, HYLS1, MCL1, B4GALT6, TLR3, CNMD, PREB, ALOX5, WNT3, RAB8A, SRRM1, UMPS, PADI4, CRKL, CDR2,
BCAR1, PPP1CA, VIL1, FOXG1, SDC2, AMFR, APOBEC3G, CD9, FCGR1A, IGFBP4, IRF6, TRAF1, PPT1, GSTM1, ITGAD, CRK, SRGN, TMEM11, LILRB1, VPS11, ITGB8, TNFSF11, TCN2, TLR2, ITGB6,
HDAC1, CLEC3A, CLDN4, UBA1, TNFRSF11A, IGFBP6, STAT5B, GPR55, MARCKS, FZD1, CD226, CLEC2B, CLEC10A, SRI, MAP4, SCGB1D1, MADCAM1, COLEC10, CD82, BCL6, PLIN2, CCNE2, TNFSF13B, TNFRSF10B, RNASE3,
PSMB10, RNASEH2A, SNHG12, MYC, MMP10, AZU1, B3GAT1, TXN, SPA17, ADRB1, ITGB4, MMP9, PRAME, NANOG, AKT1, SMPD1, CD6, SOX2, SFRP1, PNMA2, TSKU, GLIS2, NFE2L2, LALBA, CHD4,
DPYD, IGBP1, SEBOX, KMT2A, TNFRSF11B, EEF1A1, ICAM3, YES1, PRLR, ITGA6, BAX, PTPN13, CFI, HNRNPK, CCL3, WT1, PIDD1, ID4, RRAS, LGALS7, EPX, TNFSF10, BIRC5, TGM2, MAP2,
NFKBIA, HDAC9, CLEC12A, CD55, TMPO, SLC5A5, IL1A, CASP3
